# hyaluronic acid binding

Organism: Homo sapiens
Source: Harmonizome dataset GO Molecular Function Annotations 2015
Set type: molecular function

Interacting selectively and non-covalently with hyaluronic acid, a polymer composed of repeating dimeric units of glucuronic acid and N-acetyl glucosamine. (Gene Ontology, GO_0005540)

Genes (21):
- HAPLN4 (hyaluronan and proteoglycan link protein 4)
- SUSD5 (sushi domain containing 5)
- CD44 (CD44 molecule (IN blood group))
- C1QBP (complement C1q binding protein)
- C6orf15 (chromosome 6 open reading frame 15)
- HAPLN3 (hyaluronan and proteoglycan link protein 3)
- VCAN (versican)
- BCAN (brevican)
- CHODL (chondrolectin)
- NCAN (neurocan)
- STAB1 (stabilin 1)
- CEMIP (cell migration inducing hyaluronidase 1)
- LAYN (layilin)
- TNFAIP6 (TNF alpha induced protein 6)
- IMPG2 (interphotoreceptor matrix proteoglycan 2)
- HYAL2 (hyaluronidase 2)
- HMMR (hyaluronan mediated motility receptor)
- LYVE1 (lymphatic vessel endothelial hyaluronan receptor 1)
- HAPLN2 (hyaluronan and proteoglycan link protein 2)
- HAPLN1 (hyaluronan and proteoglycan link protein 1)
- STAB2 (stabilin 2)

Link: http://amigo.geneontology.org/amigo/term/GO:0005540
